Set: Overweight or obesity
Species: Homo sapiens
Database: Enrichr library DisGeNET
Set type: genes associated with a disease
Resource: https://www.disgenet.org

Genes (10):
- PDC (phosducin)
- PDX1 (pancreatic and duodenal homeobox 1)
- IGF2 (insulin like growth factor 2)
- PON1 (paraoxonase 1)
- RGS2 (regulator of G protein signaling 2)
- PPARGC1A (PPARG coactivator 1 alpha)
- LEPQTL1 (Leptin, serum levels of)
- CDKN2A (cyclin dependent kinase inhibitor 2A)
- ADIPOQ (adiponectin, C1Q and collagen domain containing)
- PDHX (pyruvate dehydrogenase complex component X)
